# 18694480-Table1

Organism: Homo sapiens
Source: Harmonizome dataset GeneSigDB Published Gene Signatures
Set type: PubMedID
Association: gene-PubMedID associations by PubMedID of publication reporting gene signature
Measurement: association by data aggregation

Genes (13):
- ATF3 (activating transcription factor 3)
- CDKN1A (cyclin dependent kinase inhibitor 1A)
- CXCL8 (C-X-C motif chemokine ligand 8)
- DDIT3 (DNA damage inducible transcript 3)
- DUSP5 (dual specificity phosphatase 5)
- EDIL3 (EGF like and discoidin domains 3)
- EGR1 (early growth response 1)
- EGR3 (early growth response 3)
- FDXR (ferredoxin reductase)
- GADD45A (growth arrest and DNA damage inducible alpha)
- KLF5 (KLF transcription factor 5)
- PPIF (peptidylprolyl isomerase F)
- TRIB3 (tribbles pseudokinase 3)

Study: PMID:18694480
Link: http://genesigdb.org/genesigdb/signaturedetail.jsp?signatureId=18694480-Table1
